# nuclear pore distribution (GO:0031081)

Organism: Saccharomyces cerevisiae
Source: YeastEnrichr library GO Biological Process 2018
Set type: genes annotated to a Gene Ontology biological process

Genes (10):
NUP159, NUP120, SYH1, NUP84, NUP133, POM33, SEC13, GLE2, NUP85, NUP145
